RNA-binding protein and cell line: BCCIP HepG2
Species: Homo sapiens
Database: ENCODE eCLIP, as collected in the RBP Gene Set Collection v1.0
Content: genes whose RNA carries reproducible eCLIP peaks of the protein in the named cell line

Bound RNAs (175):
AP3D1, RALGAPA1, PRKCZ, FNDC3B, RPS15A, MBTPS1, IGF1R, AFDN, MED16, MAN1B1, H6PD, BLCAP, NDUFS6, BRD2, TAF4, PLCB1, PEG3, PCMTD2, MAGI1, ANKRD11, NCAPD2, FAM20C, SCARNA17, ABCD3, EIF2AK1,
CTBP1, AUH, EHBP1, NF1, ORC4, RRP1B, ZNF778, MIA2, PDLIM1, SNX29, ZIM2, GPC3, ERRFI1, ST7-OT4, SSTR5-AS1, SNTB1, NSL1, CSNK1D, SAMD4A, BCL6, DNAJB6, TRIO, USP7, VAPA, MAP4K4,
UBE2I, GPI, SEC14L1, HNRNPK, VPS37A, EHMT1, EGLN3, DHRSX, SNHG22, MAD1L1, ENC1, RBM12, PWAR5, CTNND1, TBC1D22A, EP400, FMNL2, EIF4G3, SLC12A7, TMEM123, HNRNPM, EML4, SUPT3H, TTC28, NAPB,
RBM33, F7, CTNNB1, AXIN1, PRH1, SNORD3B-1, PTTG1IP, DLEU1, C1GALT1, MLLT10, EVA1A, MAT2A, OGT, TMEM181, PDCD6P1, SNORD108, PRR4, MGAT5, NUTM2B-AS1, SCARNA12, TDRP, SIN3B, SOD2, TERC, MTAP,
TRRAP, NAT10, PARD3, TNKS, CUL4A, NEAT1, SNORA12, TNRC6A, PDCD6-AHRR, PPFIA1, SHANK2, CEP295, NPM1, SLC35H1, FOXP1, SCARNA10, ST7, SDHAP3, CWF19L1, DLGAP4-AS1, ZHX2, FOXN3, PLCXD1, CHFR, ZNF516,
KANSL1, CPNE1, DDX3X, BMS1, SNHG14, TGFBR2, SYNJ2, CD164, USP10, TNRC18, PDCD6, ZCCHC2, PUM1, ZMYM2, DOCK1, SPTSSA, SCARNA9, PTPRN2, QTGAL, BIRC6, FTCD, PHB2, PTPRK, AMBRA1, ACSM3,
GOLGA3, SLC7A11, SMBD1P, RPS4Y1, MUC20-OT1, ATXN1, XGY2, LRMDA, ARID1B, NELFA, AXIN2, TRAP1, PPP6R2, RPRD1B, ZNF780A, RPH3AL, SPATS2L, ULK1, LRRC8D, TVP23C-CDRT4, WDR35, VAPB, RNF213, SRPK2, NEDD4L
